Set: Fetal Development-L1-SKOR2 NPSR1 Positive Cells
Species: Homo sapiens
Database: Enrichr library Azimuth 2023
Set type: marker genes of a cell type
Resource: https://azimuth.hubmapconsortium.org/

Genes (9):
ADGRB3, AUTS2, DMD, FOXP2, GRID2, NPSR1, NRG1, RORA, SKOR2
